# positive regulation of lateral attachment of mitotic spindle microtubules to kinetochore (GO:1905116)

Organism: Homo sapiens
Source: miEAA, GO Annotations indirect mature

microRNAs (11):
- hsa-let-7a-5p
- hsa-let-7b-5p
- hsa-let-7e-5p
- hsa-let-7i-5p
- hsa-miR-124-3p
- hsa-miR-125b-5p
- hsa-miR-148a-3p
- hsa-miR-155-5p
- hsa-miR-16-5p
- hsa-miR-24-3p
- hsa-miR-92a-3p
